Disease: Subcortical Band Heterotopia, X-Linked
Species: Rattus norvegicus
Database: Rat Genome Database disease ontology annotations
Identifier: DOID:9008552
Parent terms: is a subcortical band heterotopia
Evidence codes: IMP mutant phenotype; ISO sequence orthology

Genes annotated directly (1):
- Dcx (doublecortin): IMP PMID:19098909; ISO PMID:19050731; ISO PMID:9618162
